microRNA set: GO0016814 hydrolase activity acting on carbon nitrogen but not peptide bonds in cyclic amidines
Species: Mus musculus
Database: miEAA, miRWalk GO mature

microRNAs (5):
- mmu-miR-19b-3p
- mmu-miR-30b-5p
- mmu-miR-181b-5p
- mmu-miR-155-5p
- mmu-miR-149-5p
